Organism: Mus musculus
Source: Gene Ontology annotations
Aspect: biological process
Evidence codes: IBA biological aspect of ancestor; IEA electronic annotation; IMP mutant phenotype; ISO sequence orthology

Genes annotated directly (2):
- Syt4 (synaptotagmin IV): involved in, ISO; IEA
- Hid1 (HID1 domain containing): acts upstream of or within, IMP PMID:27751232 | involved in, IBA

Further genes annotated to more specific terms (2):
Snx19, Baiap3

GO term: secretory granule maturation
Steps required to transform an immature secretory vesicle into a mature secretory vesicle. Typically proceeds through homotypic membrane fusion and membrane remodeling.
Identifier: GO:0061792
Parent terms: is a secretory granule organization; is a anatomical structure maturation
Child terms with annotated genes: dense core granule maturation (2)
